Organism: Homo sapiens
Source: miEAA, GO Annotations indirect mature

microRNAs (92):
hsa-let-7e-5p, hsa-miR-1-3p, hsa-miR-10a-5p, hsa-miR-10b-5p, hsa-miR-1178-5p, hsa-miR-1182, hsa-miR-124-3p, hsa-miR-1269a, hsa-miR-1269b, hsa-miR-1272, hsa-miR-1288-3p, hsa-miR-129-5p, hsa-miR-1302, hsa-miR-1304-3p, hsa-miR-1322, hsa-miR-143-3p, hsa-miR-15a-5p, hsa-miR-15b-5p, hsa-miR-16-5p, hsa-miR-181a-5p, hsa-miR-195-5p, hsa-miR-196a-3p, hsa-miR-206, hsa-miR-2467-3p, hsa-miR-26b-5p,
hsa-miR-29a-5p, hsa-miR-30a-5p, hsa-miR-30b-5p, hsa-miR-30c-5p, hsa-miR-30d-5p, hsa-miR-30e-5p, hsa-miR-3134, hsa-miR-335-5p, hsa-miR-339-5p, hsa-miR-3622a-5p, hsa-miR-3664-3p, hsa-miR-3664-5p, hsa-miR-3678-3p, hsa-miR-4283, hsa-miR-4298, hsa-miR-4421, hsa-miR-4433a-3p, hsa-miR-4515, hsa-miR-4534, hsa-miR-4639-3p, hsa-miR-4648, hsa-miR-4684-5p, hsa-miR-4685-5p, hsa-miR-4694-3p, hsa-miR-4708-5p,
hsa-miR-4711-3p, hsa-miR-4740-5p, hsa-miR-4768-3p, hsa-miR-4770, hsa-miR-484, hsa-miR-5002-5p, hsa-miR-504-3p, hsa-miR-526b-5p, hsa-miR-541-3p, hsa-miR-548av-3p, hsa-miR-548g-3p, hsa-miR-5699-3p, hsa-miR-571, hsa-miR-579-3p, hsa-miR-593-3p, hsa-miR-605-3p, hsa-miR-6088, hsa-miR-654-5p, hsa-miR-664b-3p, hsa-miR-670-3p, hsa-miR-6732-3p, hsa-miR-6740-3p, hsa-miR-6769a-5p, hsa-miR-6769b-5p, hsa-miR-6794-3p,
hsa-miR-6798-5p, hsa-miR-6805-5p, hsa-miR-6818-3p, hsa-miR-6837-5p, hsa-miR-6846-5p, hsa-miR-6848-5p, hsa-miR-6867-5p, hsa-miR-6895-3p, hsa-miR-7-1-3p, hsa-miR-7-2-3p, hsa-miR-7113-5p, hsa-miR-8055, hsa-miR-8082, hsa-miR-8089, hsa-miR-892a, hsa-miR-92a-2-5p, hsa-miR-92b-3p

microRNA set: pentose-phosphate shunt, oxidative branch (GO:0009051)
